Synaptic term: presynaptic active zone
Species: Homo sapiens
Database: SynGO
GO term: GO:0048786

Annotated genes (13):
- C1QBP (complement C1q binding protein): PMID 23622064 (intacttissue, msms, generic, antibody)
- SNAP47 (synaptosome associated protein 47): PMID 28751858 (intacttissue, em, confocal, antibody)
- PHB2 (prohibitin 2): PMID 23622064 (intacttissue, msms, generic, antibody)
- FLOT1 (flotillin 1): PMID 23622064 (intacttissue, msms, generic, antibody)
- APP (amyloid beta precursor protein): PMID 23815291 (intacttissue, wb, generic, antibody)
- UNC13A (unc-13 homolog A): PMID 23658173 (intacttissue, confocal, antibody)
- TRIO (trio Rho guanine nucleotide exchange factor): PMID 27907191 (intacttissue, cultneuron, nonneuron, confocal, wb, generic, ip, overexpression, antibody)
- ARFGAP3 (ARF GTPase activating protein 3): PMID 24719103 (intacttissue, hires, wffluo, antibody)
- CNTNAP1 (contactin associated protein 1): PMID 19187093 (intacttissue, msms, generic, none)
- VPS11 (VPS11 core subunit of CORVET and HOPS complexes): PMID 17027648 (intacttissue, cultneuron, nonneuron, em, wffluo, ip, antibody)
- ARHGAP44 (Rho GTPase activating protein 44): PMID 23739967 (intacttissue, em, antibody)
- PPFIA3 (PPFI scaffold protein A3): PMID 29439199 (intacttissue, cultneuron, hires, confocal, antibody)
- CACNA1B (calcium voltage-gated channel subunit alpha1 B): PMID 25891347 (intacttissue, em, antibody)
